Organism: Homo sapiens
Source: Harmonizome dataset GeneRIF Biological Term Annotations
Set type: biological term
Association: gene-biological term associations from literature-supported statements describing functions of genes
Measurement: association by literature curation

Genes (99):
- VDR (vitamin D receptor)
- HMOX1 (heme oxygenase 1)
- MFN2 (mitofusin 2)
- CYP1A1 (cytochrome P450 family 1 subfamily A member 1)
- RXRG (retinoid X receptor gamma)
- EGFR (epidermal growth factor receptor)
- TPP1 (tripeptidyl peptidase 1)
- FZD9 (frizzled class receptor 9)
- INS (insulin)
- IGFBP1 (insulin like growth factor binding protein 1)
- BACE1 (beta-secretase 1)
- PLIN1 (perilipin 1)
- SIRT1 (sirtuin 1)
- CTSL (cathepsin L)
- HDAC3 (histone deacetylase 3)
- IRS1 (insulin receptor substrate 1)
- URGCP (upregulator of cell proliferation)
- PPARGC1B (PPARG coactivator 1 beta)
- MPO (myeloperoxidase)
- IL1RN (interleukin 1 receptor antagonist)
- ESRRA (estrogen related receptor alpha)
- MIR615 (microRNA 615)
- TOP2A (DNA topoisomerase II alpha)
- ADRB3 (adrenoceptor beta 3)
- RARA (retinoic acid receptor alpha)
- ACTN4 (actinin alpha 4)
- CTNNB1 (catenin beta 1)
- SERPINE1 (serpin family E member 1)
- MEF2C (myocyte enhancer factor 2C)
- DDIT3 (DNA damage inducible transcript 3)
- TNFRSF11B (TNF receptor superfamily member 11b)
- LPL (lipoprotein lipase)
- TP63 (tumor protein p63)
- FOXO3 (forkhead box O3)
- FNDC5 (fibronectin type III domain containing 5)
- LEP (leptin)
- PAX8 (paired box 8)
- NR1H3 (nuclear receptor subfamily 1 group H member 3)
- APOA5 (apolipoprotein A5)
- NOS2 (nitric oxide synthase 2)
- ALOX15B (arachidonate 15-lipoxygenase type B)
- NCOR1 (nuclear receptor corepressor 1)
- MEF2A (myocyte enhancer factor 2A)
- CDH13 (cadherin 13)
- PPARG (peroxisome proliferator activated receptor gamma)
- ADIPOR1 (adiponectin receptor 1)
- SMAD3 (SMAD family member 3)
- SERPINA6 (serpin family A member 6)
- PLA2G4A (phospholipase A2 group IVA)
- FOXO1 (forkhead box O1)
- SLC22A5 (solute carrier family 22 member 5)
- PTGS2 (prostaglandin-endoperoxide synthase 2)
- MCM4 (minichromosome maintenance complex component 4)
- LCOR (ligand dependent nuclear receptor corepressor)
- PTK2B (protein tyrosine kinase 2 beta)
- TACR1 (tachykinin receptor 1)
- TGM2 (transglutaminase 2)
- AKT1 (AKT serine/threonine kinase 1)
- RETN (resistin)
- PPARA (peroxisome proliferator activated receptor alpha)
- BCO1 (beta-carotene oxygenase 1)
- TGFB1 (transforming growth factor beta 1)
- JUN (Jun proto-oncogene, AP-1 transcription factor subunit)
- NR1I3 (nuclear receptor subfamily 1 group I member 3)
- CD36 (CD36 molecule (CD36 blood group))
- SCARB1 (scavenger receptor class B member 1)
- CLEC7A (C-type lectin domain containing 7A)
- NRG1 (neuregulin 1)
- F3 (coagulation factor III, tissue factor)
- ALOX15 (arachidonate 15-lipoxygenase)
- PRKAA1 (protein kinase AMP-activated catalytic subunit alpha 1)
- FADS3 (fatty acid desaturase 3)
- PTGDR2 (prostaglandin D2 receptor 2)
- PLIN2 (perilipin 2)
- UCP1 (uncoupling protein 1)
- ADIPOR2 (adiponectin receptor 2)
- LIPC (lipase C, hepatic type)
- ESR1 (estrogen receptor 1)
- TNF (tumor necrosis factor)
- ESRRG (estrogen related receptor gamma)
- SUMO1 (small ubiquitin like modifier 1)
- MMP9 (matrix metallopeptidase 9)
- WNT7A (Wnt family member 7A)
- SEMA6B (semaphorin 6B)
- PEX11A (peroxisomal biogenesis factor 11 alpha)
- SLC9A3 (solute carrier family 9 member A3)
- SLC2A4 (solute carrier family 2 member 4)
- PPARD (peroxisome proliferator activated receptor delta)
- SRXN1 (sulfiredoxin 1)
- CPT1B (carnitine palmitoyltransferase 1B)
- GCGR (glucagon receptor)
- CYBB (cytochrome b-245 beta chain)
- PPARGC1A (PPARG coactivator 1 alpha)
- NOX4 (NADPH oxidase 4)
- LPIN1 (lipin 1)
- UGT1A9 (UDP glucuronosyltransferase family 1 member A9)
- VEGFA (vascular endothelial growth factor A)
- MEF2B (myocyte enhancer factor 2B)
- APOM (apolipoprotein M)

Gene list: proliferatoractivated
